# Dinaciclib

Organism: Homo sapiens
Source: KEA3, KinomeScan library
Content: kinases bound by a drug in KINOMEscan assays

Kinases bound (75):
HIPK1 MAK STK26 OSR1 MAPK10 CLK4 CILK1 DCLK2 TAOK3 GSK3A NUAK2 CDK15 CLK1 DYRK1B HIPK2 GSK3B MK09 AMPK PAK3 CDKL1 AURKC CDK2 TLK2 INSR CSNK1A1
TLK1 SLC12A7 MAPK15 CDKL3 MET CDK3 CDK5 CSF1R CSNK1E STK25 TTK CDKL5 CDK14 TAOK2 CDK18 CDK13 STK24 RPS6KA3 MAPK8 CDK4 CDKL2 DCLK3 CDK9 RPS6KA1 CASK
STK36 TAOK1 PAK4 NEK10 SGK1 CDK7 PFPK5 DSTYK RPS6KA6 HIPK3 CDK17 MAPK7 ULK1 DYRK1A CLK2 CSNK1D CSNK1A1L HIPK4 CDK16 COQ8B PHKG2 DYRK2 CAMKK2 STK39 RIOK2
